NIT1 (Homo sapiens): relations recorded in curated interaction databases

NIT1 interacts with ACSF2 (IntAct/BioGRID) [PMID 28514442]; ADI1 (BioGRID) [PMID 26344197]; ATXN1L (BioGRID) [PMID 16713569]; BCAT2 (IntAct/BioGRID) [PMID 28514442, 33961781]; BCKDK (IntAct/BioGRID) [PMID 28514442, 33961781]; BOLA3 (BioGRID) [PMID 27499296]; C1QBP (BioGRID) [PMID 27499296]; CAMK2A (BioGRID) [PMID 33961781]; CAPN1 (BioGRID) [PMID 26344197]; CD2AP (BioGRID) [PMID 26344197]; CLPX (IntAct/BioGRID) [PMID 28514442]; CUX1 (BioGRID) [PMID 26344197]; ECH1 (BioGRID) [PMID 27499296]; ETFA (BioGRID) [PMID 26344197]; FDXR (IntAct/BioGRID) [PMID 28514442, 33961781]; FECH (IntAct/BioGRID) [PMID 28514442]; FPGS (IntAct/BioGRID) [PMID 28514442, 33961781]; GATD3 (BioGRID) [PMID 27499296]; GLRX (BioGRID) [PMID 26344197]; GTPBP8 (IntAct/BioGRID) [PMID 28514442, 33961781]; HADHB (BioGRID) [PMID 33961781]; HDAC4 (BioGRID) [PMID 27684187]; HOGA1 (BioGRID) [PMID 27499296]; HOXC5 (BioGRID) [PMID 33961781]; IBA57 (BioGRID) [PMID 27499296].
NIT1 interacts with IDE (BioGRID) [PMID 27499296]; IFT74 (BioGRID) [PMID 33961781]; ISOC2 (IntAct/BioGRID) [PMID 28514442, 33961781]; LARS2 (IntAct/BioGRID) [PMID 28514442, 33961781]; MRM2 (IntAct/BioGRID) [PMID 28514442, 33961781]; MTNAP1 (IntAct/BioGRID) [PMID 28514442]; NARS2 (IntAct/BioGRID) [PMID 28514442, 33961781]; NDUFA11 (IntAct/BioGRID) [PMID 24344204]; NEDD8 (BioGRID) [PMID 26344197]; NF2 (BioGRID) [PMID 26549023]; NIPSNAP3A (IntAct/BioGRID) [PMID 28514442]; NUDT19 (IntAct/BioGRID) [PMID 28514442, 33961781]; NUDT8 (BioGRID) [PMID 27499296]; NUDT9 (BioGRID) [PMID 26344197]; NUP35 (BioGRID) [PMID 32344865]; PDAP1 (BioGRID) [PMID 33961781]; PDPR (IntAct/BioGRID) [PMID 28514442]; PITRM1 (BioGRID) [PMID 27499296]; PLEKHA4 (BioGRID) [PMID 31091453]; PMPCA (BioGRID) [PMID 27499296]; PMPCB (BioGRID) [PMID 27499296]; POLDIP2 (BioGRID) [PMID 27499296]; POLG (IntAct/BioGRID) [PMID 28514442, 33961781]; PRKN (BioGRID) [PMID 35256949]; PRORP (IntAct/BioGRID) [PMID 28514442, 33961781].
NIT1 interacts with PSMG4 (BioGRID) [PMID 26344197]; PTS (BioGRID) [PMID 26344197]; RPUSD3 (IntAct/BioGRID) [PMID 28514442, 33961781]; RTP2 (BioGRID) [PMID 33961781]; SHARPIN (BioGRID) [PMID 33961781]; SIRT3 (IntAct/BioGRID) [PMID 28514442]; SIRT4 (IntAct) [PMID 25525879]; SLC25A20 (IntAct/BioGRID) [PMID 28514442, 33961781]; SLC25A27 (BioGRID) [PMID 27499296]; SLC31A1 (BioGRID) [PMID 33961781]; TAFAZZIN (IntAct/BioGRID) [PMID 28514442, 33961781]; TOP3A (IntAct/BioGRID) [PMID 28514442, 33961781]; TRIM25 (BioGRID) [PMID 29117863]; TRIM67 (BioGRID) [PMID 36215168]; TUBA4A (IntAct/BioGRID) [PMID 28514442]; XRCC6 (IntAct/BioGRID/HPRD) [PMID 16169070]; ZFYVE9 (IntAct/BioGRID/HPRD) [PMID 15231748]; ZNRD2 (IntAct/BioGRID) [PMID 28514442, 33961781].